Organism: Homo sapiens
Source: ChEA3 tissue library, prostate
Content: genes co-expressed with the factor in samples of this tissue

Co-expressed genes (300):
ZNF24, PEX12, UBFD1, FAM218A, ZNF420, SEC23B, HDHD2, CAAP1, ZFP28, FECH, ZBTB6, KBTBD7, RPL6, NECAP1, RPL23, TRUB1, FBXO28, FANCF, ST13, RMND5A, PGM2, RCBTB1, PLGRKT, PLPP6, KBTBD3,
MOAP1, MMUT, ETFRF1, NARS1, ZNF607, TRMT10A, KLHL9, ZNF627, TRIM23, AC006116.27, SMARCE1, SVIP, VAMP7, FRG1GP, TSPYL1, CLCN3, SRR, MIER3, UBE2G1, ARFIP1, C11orf71, ZNF92, CRNKL1, RP11-178C3.1, HTR2C,
FBXL17, RRN3, RPL17, TAF7, ZNF287, ACTR8, THNSL1, STRBP, ERI2, SLC30A9, PEX19, RHOT1, RTN3, EAF1, ENOPH1, BBS10, VPS37A, DCTN4, PDHX, CMAS, CDK5R1, ETFA, RCHY1, RAB39B, UFL1,
C5orf15, HNRNPH2, RP11-266L9.4, EPB41L4B, YWHAE, CMTR2, PABIR1, RBM18, FOLH1, EID1, ZBTB14, ATXN7L3B, MTFR1, ZNF658B, AP1M2, EXOC3L1, MARCHF5, UBQLN2, CPNE3, CAPRIN1, GRSF1, NAT1, ZBTB33, MAGEA3, ZNF260,
JADE3, FHIP2A, C19orf73, LYPD8, ZNF132, SELENOI, SCOC, G3BP2, MB, TDRP, RANBP6, ZNF772, OSBP, STEAP1, CCNG1, GGPS1, NACA, PHYH, VBP1, TP53TG3B, PSMD10, PLEKHB1, SNRPN, PRMT9, PSMA4,
VTA1, TRAM1L1, BEX2, GTF2A1, PYM1, FASTKD5, FIG4, TSNAX, ATG4A, RABL3, GHITM, APH1B, TMED10, TCAIM, ATPSCKMT, MAGEA6, CSAG1, MRFAP1, SERF1B, CBX8, NUDT12, FRG1BP, SHOC2, SRP14, SEPHS2,
TP53TG3, STX3, RGS9BP, DCTN6, RTL6, RPL19, CDC37L1, SNX4, ECH1, CREBL2, MRPS35, C5orf24, DIRAS1, PRDX3, FAM199X, MRFAP1L1, ARL6IP1, GTF2H2B, RPL15, TSPYL4, RAB11A, TIGD7, BBS7, FRG1DP, RPL27,
SMIM10L1, H3-3A, JPT2, BP-2171C21.4, SAYSD1, RP11-835E18.4, SMU1, NCAM2, RP11-341B24.3, UBA3, MACIR, ZNF625-ZNF20, RPL26, BROX, CCDC117, THUMPD3, RP5-1028K7.3, PCCB, GLOD4, GLOD5, GTF2H2C_2, CCDC126, PUS3, PPP6C, RAB10,
GPAM, ALDH9A1, WDR88, POLR3F, CNDP2, RP11-111K18.1, CLDN12, TMED2, FAM114A2, ELMOD2, MAGEA2, AAGAB, CYB5A, RAMAC, TIGD6, KLHL28, TMEM9B, PEBP1, DCAF12, BX255923.2, DLG3, UBE2E2, OCLN, PMS2, ERLIN2,
CD164, CNST, TIGD2, COPB1, RCN2, EEF1G, MEX3C, LNX2, MAGEA12, ABHD10, RBBP9, ZIK1, IFT70A, CDRT15P10, TMEM186, RWDD2A, ATP6V1A, MINDY3, C6orf120, HARS2, TTLL1, GET1, DYNLRB2, PRKAA1, HSDL1,
MIS12, PRKD1, GDI2, LANCL2, NUDT2, ZNF664, ATP6V1H, GTF3C6, EID2, SEPSECS, HSDL2, COPS2, OLA1, C9orf43, RP11-566K19.11, CSTF3, GABARAPL2, FNBP1L, ACAT1, ARL1, HSF2, NALF2, PRDX2, NHLRC4, ZXDA,
OCIAD1, SARAF, STRAP, NUDT16L1, ECHDC3, GID8, GTF2H2, MIMS2, UPRT, ASB7, OXCT1, PET117, IGLV5-52, SYCE3, GTPBP10, MTCH2, PRELID3B, TSG101, DDX6, SUCLG2, WSB2, GLTPD2, UBE2K, ZNF730, MFAP3

Transcription factor: ZNF582 (zinc finger protein 582)
